Transcription factor: POU3F1 (POU class 3 homeobox 1)
Species: Homo sapiens
Database: ChEA3 tissue library, breast
Content: genes co-expressed with the factor in samples of this tissue

Co-expressed genes (300):
AC016772.4, RP11-107K17.2, IFNG, RP11-402J7.2, IL2, IL21, IFNA1, TRAV8-1, RP11-201O14.1, PLCXD2, CTC-559E9.9, CD69, RPL31P52, OR9H1, TRA2A, TRBV21-1, RP11-346C16.4, RP11-290L1.4, PPM1M, FBXO42, POLR3KP1, RP11-812I20.2, SIRPB3P, AC019084.7, SLC12A6,
AL358852.1, AC011742.3, RP1-228P16.1, RBPMS2P1, OR7E33P, ZNF805, UBXN7, PITPNA, RP11-950K24.2, STIM2, PIAS1, DYNLT4, TIMM8BP1, RP11-802O23.4, AOAH, RP11-686D22.2, LYPLA1P1, HELQ, RP11-539D10.1, FOXO3B, RP3-391O22.3, OR2W1, RP11-654E17.2, RP11-79M21.3, RP4-612C19.1,
IL23R, TRBV5-6, RP11-446E9.1, ZNF143, TNKS2, CTD-2083E4.5, ZNF878, TRBV19, AC013267.1, RP5-1061H20.3, NEO1, RP11-365F18.6, DNAJB9, HNRNPCP4, HMGB3P18, MFSD8, AC012314.19, ICOS, KRT17P5, TRAV29DV5, HMGN1P10, PHB1P13, TIGAR, RP11-737O24.3, OR1A2,
BCL11B, XKR6, GPR174, YY1, PGGT1BP1, RP11-402G3.5, USPL1, CTD-2547E10.6, KCNK7, AL022237.3, RP11-51L5.5, DTHD1, RORA, AC016831.3, AK4P4, RPS3AP29, TTC4P1, RBPJP5, IL15RA, JAML, FAM89A, DDX43P2, N4BP2, RPS3AP12, RCL1,
HCG4P11, CTD-2552B11.3, CH17-60O17.7, NRBF2P5, FNDC7, RP11-326C3.16, KLRB1, RP11-477E3.2, GNLY, AP000295.9, STAT4, AGRP, CTD-2012J19.1, RP11-705C15.2, STK17A, USP8P1, NSUN3, DEF8, TRBV12-5, RP4-633I8.3, DBIL5P2, CIMIP6, AC069063.2, EMC4, ARID5B,
RP11-75L1.2, B9D2, ITGA4, RP4-800G7.3, RP11-432B6.3, MGAT4EP, MARK2P6, ACRV1, RP11-95M15.2, FZD3, CDHR1, CREM, PCF11, STARD8, AC140725.8, CCR6, LRRFIP1, TEX12, LOC102723475, WWP1P1, RP11-1084J3.1, RP4-575N6.2, SNRPGP15, RP4-612B18.1, CTD-2022H16.3,
TRIM60P16, UPF1, KDELR1, CD3G, RP11-325P15.2, SPAAR, RP11-383F6.1, RP11-1221G12.2, TMPRSS12, RP11-757O6.4, FAM117A, MTRF1LP1, DASS-23B5.1, SLC38A5, SLAMF9, KRT6C, ABHD6, BTG1, KLRC1, AC109829.2, ATG9A, FTH1P1, ZNF683, DYDC1, SPTLC1P5,
AMPD3, EMB, DCAF5, CERS3, TNFRSF9, RP11-681L4.1, RPL21P134, THEMIS, TRAV8-6, GJB2, PRORSD1P, FAS, RP11-296L22.7, HNRNPA3P8, PPATP1, LGALS7, RP11-368P15.2, IFNK, PNRC1, ZC3HAV1, IL7R, ADTRP, CBLB, SLC6A11, IGFL2,
GPR171, ZRSR2, CLCA4, PARD6G, NSG1, LHX8, TRAV18, PTPRZ1, RPEP6, RP11-627K11.3, CFAP54, NEFM, SPSB2, AC007881.4, CXCL13, SLC35B2, BMI1P1, MMP10, TIGIT, BCLAF1P2, RPL21P44, CD8A, IGFL3, RP11-44N17.1, CTSV,
SH2D1A, CD58, P2RY10, HAS3, RPL30P15, RP11-159F24.2, N4BP1, COL17A1, RPL32P31, DDX39B, BTF3L4P3, EPOP, CTD-2542C24.3, SAMSN1, ZNF563, SLC2A1, TANK, ZC3H12D, RP11-164C12.1, TRAV26-1, UQCRBP2, DDA1, ARSI, HSPA1B, TENM2,
PSMA6P2, C1QTNF12, DSC3, SERTAD1, PHKG2, CTD-2666L21.2, CDH13, TRBV6-1, RP11-506B6.7, CLNK, SAAL1, TGM5, FAT2, RP11-172F4.2, CCNYL1, GFAP, GPR65, RP11-325E14.5, AC018463.4, ATP1B3, RPL21P1, LAMC2, CCDC8, TRAV5, BICD2,
TPI1P2, XXBAC-BPG248L24.12, KIF4CP, AC079807.3, RP1-7G5.5, ZNF550, MAPKBP1, GTPBP8, IL23A, CPA4, CTD-2528L19.3, DHX9P1, SLC16A1, PMAIP1, TRAV25, PTGS2, OTUD1, KRT16P2, FYN, RGS1, ZNF800, RP11-288E14.2, RP11-341D18.5, CWH43, TRAV2
